# donepezil

Organism: Homo sapiens
Source: Harmonizome dataset CTD Gene-Chemical Interactions
Set type: chemical
Association: gene-chemical associations by manual literature curation
Measurement: association by literature curation

Donepezil is a centrally acting reversible acetyl cholinesterase inhibitor. Its main therapeutic use is in the treatment of Alzheimer's disease where it is used to increase cortical acetylcholine. (Chemical Entities of Biological Interest Ontology, CHEBI_53289)

Genes (19):
PTGS2, RELA, CASP8, NOS2, APP, MPO, BCL2, TP53, MAPK8, MAPK9, XIAP, SLC22A2, CASP3, CASP9, TNF, ACHE, MMP9, NPPB, BCHE

Link: http://ctdbase.org/detail.go?type=chem&acc=C076946
